Organism: Homo sapiens
Source: Harmonizome dataset dbGAP Gene-Trait Associations
Set type: trait
Association: gene-trait associations curated from genetic association studies
Measurement: genetic association by data aggregation from genome-wide association and other genetic association studies

Genes (9):
- HLA-DPA2 (major histocompatibility complex, class II, DP alpha 2 (pseudogene))
- TSHR (thyroid stimulating hormone receptor)
- TSBP1 (testis expressed basic protein 1)
- POLR1HASP (POLR1H antisense, pseudogene)
- ABCF1 (ATP binding cassette subfamily F member 1)
- FCRL3 (Fc receptor like 3)
- ITPR3 (inositol 1,4,5-trisphosphate receptor type 3)
- BACH2 (BACH transcriptional regulator 2)
- ABO (ABO, alpha 1-3-N-acetylgalactosaminyltransferase and alpha 1-3-galactosyltransferase)

Gene set: Graves Disease
An autoimmune disease of endocrine system that involves production of excessive amount of thyroid hormones, located_in thyroid gland. (Human Disease Ontology, DOID_12361)
